# obsolete abnormally edematous pericardium

Organism: Xenopus tropicalis
Source: Xenbase phenotype annotations

Genes whose perturbation gives this phenotype (1):
- tbx6 (T-box 6): morpholino injection PMID:17112317

Identifier: XPO:0115698
